Kinase: PTK6 (protein tyrosine kinase 6)
Organism: Homo sapiens
Source: KEA3, HIPPIE library
Content: binding partners from HIPPIE

Interacting proteins (34):
ADAM15, APP, AR, CCDC33, CCT3, CCT4, CCT8, DOK1, EFHC2, EGFR, ERBB2, ERBB3, EXOC5, FCHO1, FGFR1, GAB1, GPNMB, HIF1A, HNRNPL, HSP90AA1, HSP90AB1, HTT, KHDRBS1, KHDRBS2, KIT,
MET, PTK6, REL, SFPQ, SOCS3, STAP2, TCP1, TRIM25, WASL
